Transcription factor: ZNF335 (zinc finger protein 335)
Species: Homo sapiens
Database: ChEA3 tissue library, ovary
Content: genes co-expressed with the factor in samples of this tissue

Co-expressed genes (300):
TIMM29, MN1, LLGL1, DNAJC5, ZSCAN25, EFEMP2, TNK2, DTX2P1, PCNX3, RHBDF1, BRF1, TMEM39B, SBNO2, RPTOR, METTL13, SNED1, ARVCF, MOV10, GGTLC2, ZNF513, CTD-2192J16.24, UTP3, UCK1, RABEP2, ANKRD20A11P,
RTEL1-TNFRSF6B, MEGF6, NCDN, B4GALT7, NEURL4, PRICKLE3, CDK5, ABCA2, FOXO3B, IKBKG, DMPK, PLEKHG5, LRPAP1, RP11-20I23.1, CEP170B, SH3TC1, PDZD4, SNX21, PTPN23, JAG2, ZSWIM4, TMC5, ANAPC2, VWF, NOTCH1,
FBXL14, OBSCN, TTYH3, ANKRD11, MIB2, PYCARD, LRP5, ACAP3, RPL18AP2, TNFRSF1A, GLIS2, WFS1, CIAO3, NPEPL1, SETD1B, VPS51, INTS1, TNFRSF25, ANKRD13D, PHLDB1, WDR24, FNTB, SCN5A, CSAD, TBCD,
ANO9, CH507-9B2.1, PACS2, SPOPL, EMC10, WIPI2, SGSH, WDR13, TESK1, PFKL, ACACB, DNAAF5, CICP14, ANAPC5, TRPM2, IL18BP, ZNF618, SSPOP, HSPB1, SPG7, ZNF710, FCRL3, PASK, WDR6, AMDHD2,
MATCAP1, ASPSCR1, GAS1, RD3, LCNL1, PLXNA3, MOB2, MYO9B, CACNA1B, ADCY4, ZDHHC8, ZC3H4, STAB1, NFATC4, AHDC1, IDUA, SYNGAP1, DGKQ, MED16, TMEM201, BRD4, PIGL, B4GALNT4, CHAD, PLXNA1,
TELO2, ZNF276, NPAS3, RALGDS, WASH6P, ALKBH4, ATN1, TSC2, PREX1, MGAT3, TCEA2, MCOLN1, VASH1, JMJD4, ANKLE1, FGFRL1, ELN, AC127070.1, WNK2, SEMA6C, ADAM8, SAMD4A, MAPK8IP3, OSBPL7, AKT1,
RBM14-RBM4, XAB2, SYS1-DBNDD2, RCN3, RASSF1, PARP3, CASKIN2, MX2, LTBP3, ULK1, YJU2B, RP11-307N16.6, ZNF316, NOTCH3, CTC-281F24.3, PALD1, EIF4H, LFNG, LOXL1, HCFC1, TAF1C, SDK2, KCNT1, ARFRP1, PKD1P1,
AC027682.1, TYMP, ADGRE5, DOK6, ADAT2, GRK6P1, MAFK, WHRN, FBXO46, FOXK1, ARHGEF17, NCAPD3, NTN3, SV2B, NCOR2, LIMS2, HSPA7, FBLN2, ABHD17AP3, ANO8, RIPOR3, AP2A1, DIP2A, DCAF15, TNS1,
PPP2R3B, SEMA4C, MEF2D, PNCK, SCARF2, RFX1, GRIK5, LRP3, ATP13A1, SPTBN2, FCGR2A, MAP1S, BCR, MRPL53, ABHD16B, LRFN1, GET4, EHMT1, ZNF703, CARD9, ADGRL1, COMP, FAM174C, PHRF1, SLC1A5,
RAD9A, SCAP, SIN3B, LTBP2, USP17L23, ENGASE, LZTR1, INF2, MAMDC4, TSPAN32, NAALADL1, CANT1, BRD9, RBBP8NL, INSR, RUNX1, UVSSA, MICALL2, MYO15B, KDM4B, ROGDI, PIGQ, COL6A2, SLC12A7, LETM1,
SF1, NOD1, MXD4, SLC39A6, TMEM8B, VAC14, ERG, DOCK6, CACFD1, VEGFB, CNP, MGRN1, ABTB1, CROCC, KCNJ12, AC079753.4, IFT140, POLR2A, ZNRF3, SYTL1, NECTIN4, STK11, RAB35, PLXND1, IGSF9B,
ADRB3, RARA, HDAC4, AARS2, TNS2, GBP5, ADAMTS7, BICD2, DOCK8-AS1, KDM2B, VPS18, DGKZ, TMEM145, ADGRA2, IRF2BPL, NAA60, NOD2, CD40, TCF3, ACTR1B, ARFGAP1, GTPBP1, KLHL21, ZBTB45P1, EHMT2
